Organism: Schizosaccharomyces pombe
Source: PomBase single-locus phenotype annotations

Genes whose perturbation gives this phenotype (1):
- cdc10 (DNA-binding transcription factor, MBF transcription factor complex subunit Cdc10): cdc10-129 (amino_acid_mutation, Not assayed or wild type, Co-immunoprecipitation experiment) PMID:8521500

Phenotype: normal CDK-cyclin complex binding during mitotic G1 phase
A molecular function phenotype in which the binding of one protein to a CDK-cyclin complex is normal (i.e. indistinguishable from wild type) during the G1 phase of the mitotic cell cycle. The protein whose binding to the CDK-cyclin complex is assayed may be encoded by the mutated gene, or may be encoded by a different gene.
Identifier: FYPO:0006561
Synonyms: normal CDK-cyclin complex binding during G1 phase during vegetative growth; normal CDK-cyclin complex binding during G1 phase of mitotic cell cycle; normal cyclin-CDK complex binding during mitotic G1 phase
Parent terms: is a normal protein complex binding
